prostate disease
Saccharomyces cerevisiae S288C, Alliance of Genome Resources disease annotations

Pathological processes involving the PROSTATE or its component tissues.

Identifier: DOID:47
Synonyms: prostatic disease; prostatic diseases
Parent terms: is a male reproductive system disease
Child terms with annotated genes: prostatic hypertrophy (2); Prostatic Neoplasms (114)
Evidence codes: IEA electronic annotation

Associated genes (9):
- CDC28 (cyclin-dependent serine/threonine-protein kinase CDC28): implicated via orthology, IEA based on CDK1 (Hsa)
- ESA1 (NuA4 histone acetyltransferase complex catalytic subunit ESA1): marker via orthology, IEA based on KAT5 (Hsa)
- IPL1 (aurora kinase): marker via orthology, IEA based on AURKA (Hsa), AURKB (Hsa)
- MAD1 (coiled-coil domain-containing protein MAD1): implicated via orthology, IEA based on MAD1L1 (Hsa)
- PBS2 (mitogen-activated protein kinase kinase PBS2): marker via orthology, IEA based on MAP2K7 (Hsa)
- PHB1 (prohibitin subunit PHB1): marker via orthology, IEA based on PHB1 (Hsa)
- RPD3 (histone deacetylase RPD3): marker via orthology, IEA based on HDAC1 (Hsa)
- SOD2 (superoxide dismutase SOD2): implicated via orthology, IEA based on SOD2 (Hsa)
- TEL1 (DNA-binding protein kinase TEL1): marker via orthology, IEA based on ATM (Hsa)

Further genes annotated to more specific terms (107):
ADE13, ATP6, BUD2, CAC2, CAK1, CDC25, CDC5, CHD1, CIN8, CLB1, CLB2, CLB3, CLB4, CLB5, CLB6, CTK1, CTS2, CYC8, CYR1, DNL4, DUN1, EAF7, ECM5, EFT1, EFT2,
ENO1, ENO2, ERG11, ERR1, ERR2, ERR3, EST2, FAA1, FAA3, FAA4, FUS3, GCY1, GIS1, GRE3, GTT2, HEM3, HMS1, HNT2, HOS2, HST1, IZH1, IZH2, IZH3, JHD1, JHD2,
KDX1, KSS1, LSB1, MIH1, MKK1, MKK2, MSH2, NMA111, NUF2, OGG1, OST3, OST6, PIN3, PKC1, PKH1, PKH2, PMS1, POL2, POR1, POR2, PPH21, PPH22, PRP8, RAD3, RAS1,
RAS2, RPH1, SCH9, SCP160, SES1, SET3, SET4, SIR2, SLT2, SME1, SNF2, SPE2, STE7, STH1, STP22, TEP1, TFS1, TOP2, TOR1, TOR2, TRE2, TRZ1, TUB2, TYE7, VPS1,
VPS70, VPS75, YJR096W, YLR179C, YNK1, YPR1, YTA7
